# CSNK1G3 (casein kinase 1 gamma 3)

Organism: Homo sapiens
Source: KEA3, prePPI library
Content: binding partners predicted by PrePPI

Interacting proteins (310):
RBL1, PRKCZ, CDK16, RIOK3, MARK2, SRC, KSR1, YES1, CTNNB1, ZRANB1, HIPK3, ACVR2B, PRKCI, CHUK, PKN3, MARK3, ATP1B1, PSKH2, MAP3K3, SENP2, MAP4K3, CSK, ROCK2, RPS6KA4, HNRNPA2B1,
BMPR2, ARAF, CHEK1, HSPA4, PRKX, AKT2, EZR, SRPK3, CCNB1, MAP3K21, SCYL3, PPP1R12A, EPHB1, SCYL2, AGGF1, FER, RBL2, CDKL2, CLK1, TLE1, ABI1, SMAD2, FGFR2, PTPN11, PRKCD,
EIF2AK2, ELAVL1, DIPK1A, CDK2, FZD6, DCLK1, LRRK2, GSK3B, MAPK3, CDK17, GIN1, PIM3, MAP4K1, CUL3, PRKACG, CDK5, TTBK2, MAP2K4, PIK3CA, YWHAZ, PRKCA, PIK3R4, PYGO2, CDK4, NIM1K,
NEK6, HNRNPR, PLK2, NRBP2, NHERF1, RPS6KA1, TGFBR1, LATS2, PDPK2P, PPP1R2, TNK2, TAOK3, PPP2CA, GRB2, RPS6KA2, DBNDD2, GRK2, CAMK2D, TGFBR2, JAK1, PRP4K, CDK5R2, IRAK1, CLK3, KIT,
CDKL5, ACVR1C, RPS6KB1, MAK, CDK7, PPP1R14A, NLK, NEK4, CDK1, PDPK1, MAP2K6, APP, EPHB2, BMPR1B, CSNK1E, CASK, NCK1, MAPK4, LATS1, RNASEL, PXK, YWHAE, GSK3A, FBXW11, PLK1,
PRKAA1, MELK, CIT, CYLD, ITK, CSNK1D, IBTK, NSF, PRKAA2, STK26, PKN2, INVS, BCR, ATM, POMK, PRKCB, GRB10, IRAK4, PRKAR1A, BTRC, MAPK14, VRK1, YWHAG, STRN, MAP4K5,
SUMO2, SUMO1, GRK4, CSNK1A1, PRKACA, SRPK1, ANKRD13C, BMPR1A, STAT1, STK25, FZD3, STK4, PHKG2, CCND1, TRAF6, PRKG2, ACVR1, PRKACB, ZBTB33, ERN2, CSNK2A3, CDC42BPA, MAP3K4, SGK3, SRPK2,
IKBKB, HMGXB4, MAP3K2, GRK7, CTR9, MAP3K19, NEK7, RPS6KC1, CAMKV, SNRK, CELSR2, TRIM28, PAK2, EPHA5, FRS2, PAK1, LYN, NEK10, CSNK2A1, RASA1, CAMK1D, PTK2, TTBK1, STK24, PPP2R1A,
OXSR1, MAP3K5, MAPKAPK5, TBK1, AURKA, SIX1, MUSK, AAK1, MAP4K4, NEK3, DCLK2, PRKCH, CSNK2A2, CDK5R1, ROCK1, MAP3K8, APC, RAF1, PROP1, ABL1, PRKAR2A, RIPK1, RAD23B, CSNK1G2, MAP3K7,
CDK6, CDK9, NCK2, CDK14, CREB1, PRKD1, AKT1, CCNY, DAPK3, RIOK2, IRS1, CSNK2B, RYK, MAP3K20, RD3, PDIK1L, DYRK1B, SMAD3, TRIB3, LIMK1, DIPK1B, CILK1, MYLK3, FYN, EP300,
CAPRIN1, TSPAN3, CCNG1, GRK1, PRKCQ, YWHAB, RIPK2, MAP3K15, DIPK2A, MAPK8, SCYL1, CLK4, PRKCE, CDK13, STK11, SOX2, PNCK, TBL1XR1, TLK1, NEK9, CSNK1G3, DYRK1A, PRKAR2B, TAOK1, CSNK1A1L,
SYNPO, PRKY, LIMA1, PTEN, TSC2, PPM1A, PRKD3, MAST4, MAPK6, RAD21, CSNK1G1, STK3, GRK5, NPR1, MAP3K1, MAST1, PSKH1, MAP2K1, YWHAQ, ERBB3, RB1, COPB1, BRAF, TNIK, STK38L,
MAPK1, KRCC1, EGFR, RPS6KA3, MAPK9, MAP2K7, VRK2, JAK2, BRD7, SLC25A41
